EEF1A1P3 (Homo sapiens): relations recorded in curated interaction databases

EEF1A1P3 interacts with TRIM25 (BioGRID) [PMID 29117863].